lipid biosynthetic process
Candida dubliniensis CD36, Gene Ontology annotations

The chemical reactions and pathways resulting in the formation of lipids, compounds soluble in an organic solvent but not, or sparingly, in an aqueous solvent.

Identifier: GO:0008610
Synonyms: lipid anabolism; lipid biosynthesis; lipid formation; lipid synthesis; lipogenesis
Parent terms: is a lipid metabolic process; is a biosynthetic process
Child terms with annotated genes: fatty acid biosynthetic process (9); steroid biosynthetic process (8); isoprenoid biosynthetic process (8); phospholipid biosynthetic process (20); glycolipid biosynthetic process (4); sphingolipid biosynthetic process (3); glycerolipid biosynthetic process (14)
Aspect: biological process
Evidence codes: IEA electronic annotation

Genes annotated directly: acts upstream of or within, IEA (6):
ERG25, ERG251, ERG3, ERG9, SCS7, SUR2

Further genes annotated to more specific terms (45):
CD36_54810 INO1 CD36_72380 SLC1 ERG13 CD36_80430 DAP1 CD36_21010 MVD FAS1 CHO1 PTH1 ERG7 CD36_44870 VPS34 HMG1 ERG26 ERG4 CD36_00110 ERG6 ERG1 IDI1 ERG12 ACP12 BTS1
CEM1 SPT14 ACC1 ERG27 PSD1 PLD1 LAC1 HAL21 HAL22 FAS2 CD36_25670 CD36_04900 ACP1 PSD2 CD36_53210 PPT2 LAB5 DES1 ERG24 OLE2
